AQP2
Homo sapiens, miEAA, miRTarBase mature

microRNAs (10):
- hsa-miR-1249-5p
- hsa-miR-149-3p
- hsa-miR-3126-5p
- hsa-miR-4734
- hsa-miR-4779
- hsa-miR-6731-5p
- hsa-miR-6746-5p
- hsa-miR-6797-5p
- hsa-miR-6875-5p
- hsa-miR-8085
